Organism: Homo sapiens
Source: Enrichr library Virus-Host PPI P-HIPSTer 2020
Set type: human proteins that interact, or are predicted to interact, with a virus or viral protein
Resource: http://phipster.org/

Genes (32):
VCAM1, YWHAZ, TERF2, NPM1, TAP2, SFN, TARS1, ATM, SUMO1, TP53, FN1, ELAVL1, SQSTM1, GRB2, MDM2, STAT1, STAT3, YWHAB, RAD23B, CD8A, TERF1, UBC, SRC, YWHAG, BRCA1,
TK1, PSMC5, YWHAQ, YWHAE, VCP, YWHAH, TRIM28

Gene set: Human papillomavirus type 48 replication protein E1 (gene: E1)
